Organism: Mus musculus (genes given as human orthologs)
Source: Harmonizome dataset MPO Gene-Phenotype Associations
Set type: phenotype
Association: gene-phenotype associations from phenotyping studies of knockout mice
Measurement: association by various assays depending on phenotype

Genes (7):
RERE, MGRN1, ALDH1A2, PRDM1, PLXND1, DNAH11, VANGL2

Gene set: abnormal left subclavian artery morphology
any structural anomaly of the artery that extends from the aortic arch to the left side of the body (Mammalian Phenotype Ontology, MP_0010488)
Link: http://www.informatics.jax.org/searches/Phat.cgi?id=MP:0010488
